lactoperoxidase activity
Arabidopsis thaliana, Gene Ontology annotations

Catalysis of the reaction: 2 a phenolic donor + H2O2 = 2 a phenolic radical donor + 2 H2O.

Identifier: GO:0140825
Parent terms: is a peroxidase activity
Aspect: molecular function
Evidence codes: IEA electronic annotation

Genes annotated directly: enables, IEA (76):
- AT1G05240 (Peroxidase superfamily protein)
- AT1G05250 (Peroxidase superfamily protein)
- AT1G14550 (Peroxidase superfamily protein)
- AT1G24110 (Peroxidase superfamily protein)
- AT1G30870 (Peroxidase superfamily protein)
- AT1G34510 (Peroxidase superfamily protein)
- AT1G44970 (Peroxidase superfamily protein)
- AT1G49570 (Peroxidase superfamily protein)
- AT1G68850 (Peroxidase superfamily protein)
- AT1G71695 (Peroxidase superfamily protein)
- AT1G77100 (peroxidase superfamily protein)
- AT2G18140 (Peroxidase superfamily protein)
- AT2G18150 (Peroxidase superfamily protein)
- AT2G18980 (Peroxidase superfamily protein)
- AT2G22420 (Peroxidase superfamily protein)
- AT2G24800 (Peroxidase superfamily protein)
- AT2G34060 (Peroxidase superfamily protein)
- AT2G35380 (Peroxidase superfamily protein)
- AT2G37130 (Peroxidase superfamily protein)
- AT2G38380 (Peroxidase superfamily protein)
- AT2G38390 (Peroxidase superfamily protein)
- AT2G39040 (Peroxidase superfamily protein)
- AT2G41480 (peroxidase superfamily protein)
- AT2G43480 (Peroxidase superfamily protein)
- AT3G01190 (Peroxidase superfamily protein)
- AT3G03670 (Peroxidase superfamily protein)
- AT3G17070 (Peroxidase family protein)
- AT3G21770 (Peroxidase superfamily protein)
- AT3G28200 (Peroxidase superfamily protein)
- AT3G32980 (Peroxidase superfamily protein)
- AT3G42570 (peroxidase family protein)
- AT3G49960 (Peroxidase superfamily protein)
- AT3G50990 (Peroxidase superfamily protein)
- AT4G08780 (Peroxidase superfamily protein)
- AT4G11290 (Peroxidase superfamily protein)
- AT4G16270 (peroxidase superfamily protein)
- AT4G17690 (Peroxidase superfamily protein)
- AT4G25980 (peroxidase superfamily protein)
- AT4G26010 (Peroxidase superfamily protein)
- AT4G30170 (Peroxidase family protein)
- AT4G31760 (peroxidase superfamily protein)
- AT4G33420 (Peroxidase superfamily protein)
- AT4G33870 (Peroxidase superfamily protein)
- AT4G36430 (Peroxidase superfamily protein)
- AT4G37520 (Peroxidase superfamily protein)
- AT4G37530 (Peroxidase superfamily protein)
- AT5G06730 (Peroxidase superfamily protein)
- AT5G14130 (Peroxidase superfamily protein)
- AT5G15180 (Peroxidase superfamily protein)
- AT5G17820 (Peroxidase superfamily protein)
- AT5G19880 (Peroxidase superfamily protein)
- AT5G19890 (Peroxidase superfamily protein)
- AT5G24070 (Peroxidase superfamily protein)
- AT5G39580 (Peroxidase superfamily protein)
- AT5G40150 (Peroxidase superfamily protein)
- AT5G47000 (Peroxidase superfamily protein)
- AT5G51890 (Peroxidase superfamily protein)
- AT5G58390 (Peroxidase superfamily protein)
- AT5G58400 (Peroxidase superfamily protein)
- AT5G64100 (Peroxidase superfamily protein)
- AT5G64110 (Peroxidase superfamily protein)
- AT5G64120 (Peroxidase superfamily protein)
- AT5G66390 (Peroxidase superfamily protein)
- PA2 (peroxidase 2)
- PAP17 (purple acid phosphatase 17)
- PAP26 (purple acid phosphatase 26)
- PER4 (Peroxidase superfamily protein)
- PER64 (Peroxidase superfamily protein)
- Prx37 (Peroxidase superfamily protein)
- PRX52 (Peroxidase superfamily protein)
- PRXCA (peroxidase CA)
- PRXCB (peroxidase CB)
- PRXR1 (Peroxidase superfamily protein)
- RCI3 (Peroxidase superfamily protein)
- RHS18 (root hair specific 18)
- RHS19 (root hair specific 19)
